Organism: Danio rerio
Source: Alliance of Genome Resources disease annotations
Evidence codes: IEA electronic annotation

Associated genes (1):
- adat3 (adenosine deaminase tRNA specific 3): implicated via orthology, IEA based on ADAT3 (Hsa)

Disease: neurodevelopmental disorder with brain abnormalities, poor growth, and dysmorphic facies
An autosomal recessive intellectual developmental disorder that is characterized by global developmental delay with delayed walking, impaired intellectual development, and speech delay apparent from infancy or early childhood and that has material basis in homozygous mutation in the ADAT3 gene on chromosome 19p13.
Identifier: DOID:0081099
Synonyms: ADAT3-RELATED CONDITION; INTELLECTUAL DISABILITY-STRABISMUS SYNDROME; Mental Retardation, Autosomal Recessive 36; MRT36
Parent terms: is a autosomal recessive intellectual developmental disorder
